# gastric cardia carcinoma

Organism: Rattus norvegicus
Source: Rat Genome Database disease ontology annotations
Evidence codes: ISO sequence orthology

Genes annotated directly (1):
- Xrcc1 (X-ray repair cross complementing 1): susceptibility, ISO PMID:20863780

Further genes annotated to more specific terms (1):
Alb

Identifier: DOID:6270
Synonyms: carcinoma of cardia of stomach
Parent terms: is a cardia cancer; is a stomach carcinoma
Child terms with annotated genes: gastric cardia adenocarcinoma (2)
